Organism: Danio rerio
Source: FishEnrichr library GO Biological Process GeneRIF Predicted zscore
Set type: genes predicted for the term from their co-expression with genes already linked to it

Genes (67):
- aicda (activation induced cytidine deaminase)
- asic1a (acid sensing ion channel subunit 1a)
- avpr1ab (arginine vasopressin receptor 1Ab)
- cap1 (cyclase associated actin cytoskeleton regulatory protein 1)
- cd180 (CD180 molecule)
- cebp1 (CCAAT/enhancer binding protein (C/EBP) 1)
- cebpa (CCAAT enhancer binding protein alpha)
- cnr2 (cannabinoid receptor 2)
- csf3a (colony stimulating factor 3 (granulocyte) a)
- cxcl11.1 (C-X-C motif chemokine ligand 11, tandem duplicate 1)
- cxcl11.8 (C-X-C motif chemokine ligand 11, tandem duplicate 8)
- cxcl8a (C-X-C motif chemokine ligand 8a)
- cxcl8b.1 (C-X-C motif chemokine ligand 8b, tandem duplicate 1)
- cxcr2 (C-X-C motif chemokine receptor 2)
- cxcr4b (C-X-C motif chemokine receptor 4b)
- cybb (cytochrome b-245 beta chain)
- cyp19a1a (cytochrome P450 family 19 subfamily A member 1a)
- dnaaf11 (dynein axonemal assembly factor 11)
- egfra (epidermal growth factor receptor a (erythroblastic leukemia viral (v-erb-b) oncogene homolog, avian))
- elovl4a (ELOVL fatty acid elongase 4a)
- elovl5 (ELOVL fatty acid elongase 5)
- fgf1a (fibroblast growth factor 1a)
- fgf23 (fibroblast growth factor 23)
- fosab (Fos proto-oncogene, AP-1 transcription factor subunit b)
- fosl2 (FOS like 2, AP-1 transcription factor subunit)
- gadd45aa (growth arrest and DNA damage inducible alpha a)
- gcgrb (glucagon receptor b)
- gdnfa (glial cell derived neurotrophic factor a)
- git2a (GIT ArfGAP 2a)
- gpr132b (G protein-coupled receptor 132b)
- havcr1 (hepatitis A virus cellular receptor 1)
- hcrt (hypocretin neuropeptide precursor)
- ifng1r (interferon gamma related)
- il1b (interleukin 1, beta)
- il6 (interleukin 6 (interferon, beta 2))
- inpp5d (inositol polyphosphate-5-phosphatase D)
- LOC100149700
- ly86 (lymphocyte antigen 86)
- lyn (LYN proto-oncogene, Src family tyrosine kinase)
- m17 (IL-6 subfamily cytokine M17)
- mboat4 (membrane bound O-acyltransferase domain containing 4)
- mmp13a.1 (matrix metallopeptidase 13a, tandem duplicate 1)
- mmp25b (matrix metallopeptidase 25b)
- mpx (myeloid-specific peroxidase)
- mul2 (mitochondrial E3 ubiquitin protein ligase 2)
- myd88 (MYD88 innate immune signal transduction adaptor)
- npas4a (neuronal PAS domain protein 4a)
- nr5a1a (nuclear receptor subfamily 5, group A, member 1a)
- pmaip1 (phorbol-12-myristate-13-acetate-induced protein 1)
- ponzr1 (plac8 onzin related protein 1)
- pth1b (parathyroid hormone 1b)
- pth4 (parathyroid hormone 4)
- ptmaa (prothymosin alpha a)
- ptpn6 (protein tyrosine phosphatase non-receptor type 6)
- rgs2 (regulator of G protein signaling 2)
- scinlb (scinderin like b)
- slc7a7 (solute carrier family 7 member 7)
- spi1b (Spi-1 proto-oncogene b)
- tfpi2 (tissue factor pathway inhibitor 2)
- tlr5a (toll-like receptor 5a)
- tlr5b (toll-like receptor 5b)
- tmem41b (transmembrane protein 41B)
- tnfb (tumor necrosis factor b (TNF superfamily, member 2))
- tnfrsf1a (tumor necrosis factor receptor superfamily, member 1a)
- trpv1 (transient receptor potential cation channel, subfamily V, member 1)
- tspan36 (tetraspanin 36)
- wasb (WASP actin nucleation promoting factor b)

Gene list: neutrophil homeostasis (GO:0001780)
